# neuroendocrine cell differentiation

Organism: Macaca mulatta
Source: Gene Ontology annotations
Aspect: biological process
Evidence codes: IEA electronic annotation

The process in which a relatively unspecialized cell acquires specialized structural and/or functional features of a neuroendocrine cell. A neuroendocrine cell is a cell that receives input form a neuron which controls the secretion of an endocrine substance.

Genes annotated directly (1):
- WNT11 (Wnt family member 11): involved in, IEA

Further genes annotated to more specific terms (4):
- ARX (aristaless related homeobox)
- INSM1 (INSM transcriptional repressor 1)
- PAX4 (paired box 4)
- RFX6 (regulatory factor X6)

Identifier: GO:0061101
Parent terms: is a neuron differentiation; is a neuroepithelial cell differentiation
Child terms with annotated genes: adrenal chromaffin cell differentiation (1); intestinal enterochromaffin enteroendocrine cell differentiation (1); intestinal type G enteroendocrine cell differentiation (1); intestinal type D enteroendocrine cell differentiation (2)
